microRNA set: GO0006457 protein folding
Species: Homo sapiens
Database: miEAA, miRWalk GO mature

microRNAs (154):
hsa-miR-181a-5p, hsa-miR-375-3p, hsa-miR-16-5p, hsa-miR-365a-3p, hsa-miR-378a-3p, hsa-miR-940, hsa-miR-192-5p, hsa-miR-342-5p, hsa-miR-1304-5p, hsa-miR-181d-5p, hsa-miR-296-3p, hsa-miR-1296-5p, hsa-miR-140-3p, hsa-miR-423-3p, hsa-miR-191-5p, hsa-miR-17-5p, hsa-miR-22-3p, hsa-miR-186-5p, hsa-miR-503-5p, hsa-miR-99b-3p, hsa-miR-92b-3p, hsa-miR-128-3p, hsa-miR-149-5p, hsa-miR-454-3p, hsa-miR-27a-3p,
hsa-miR-330-5p, hsa-miR-125b-5p, hsa-miR-331-3p, hsa-miR-18a-5p, hsa-miR-550a-3p, hsa-miR-766-3p, hsa-miR-182-5p, hsa-miR-223-3p, hsa-miR-151a-5p, hsa-miR-1-3p, hsa-miR-1295a, hsa-miR-32-5p, hsa-miR-99b-5p, hsa-miR-106b-5p, hsa-miR-142-3p, hsa-miR-455-3p, hsa-miR-1303, hsa-miR-3934-5p, hsa-miR-7-5p, hsa-miR-30e-5p, hsa-miR-339-5p, hsa-miR-193b-3p, hsa-miR-424-5p, hsa-miR-1180-3p, hsa-miR-340-5p,
hsa-miR-122-5p, hsa-miR-132-3p, hsa-let-7g-5p, hsa-miR-335-5p, hsa-miR-361-3p, hsa-miR-107, hsa-miR-17-3p, hsa-miR-324-3p, hsa-miR-1260b, hsa-miR-18a-3p, hsa-miR-148a-3p, hsa-miR-328-3p, hsa-miR-185-5p, hsa-miR-505-5p, hsa-miR-29b-3p, hsa-miR-99a-5p, hsa-miR-21-5p, hsa-miR-3176, hsa-miR-148b-3p, hsa-miR-93-3p, hsa-miR-103a-3p, hsa-miR-505-3p, hsa-miR-124-3p, hsa-miR-181b-5p, hsa-miR-196a-5p,
hsa-miR-24-3p, hsa-miR-3200-3p, hsa-miR-197-3p, hsa-miR-96-5p, hsa-miR-1909-3p, hsa-miR-183-5p, hsa-miR-93-5p, hsa-miR-504-5p, hsa-miR-342-3p, hsa-miR-31-3p, hsa-miR-652-3p, hsa-miR-30c-5p, hsa-miR-708-5p, hsa-miR-26b-5p, hsa-miR-1307-3p, hsa-let-7a-5p, hsa-miR-29a-3p, hsa-miR-10a-5p, hsa-miR-218-5p, hsa-miR-744-5p, hsa-miR-877-5p, hsa-miR-200c-3p, hsa-miR-769-3p, hsa-miR-421, hsa-miR-760,
hsa-miR-31-5p, hsa-miR-26a-5p, hsa-miR-3663-3p, hsa-miR-34a-5p, hsa-let-7b-5p, hsa-miR-19b-3p, hsa-miR-615-3p, hsa-miR-423-5p, hsa-miR-326, hsa-miR-221-3p, hsa-miR-3615, hsa-miR-301a-3p, hsa-miR-935, hsa-miR-877-3p, hsa-miR-30a-5p, hsa-miR-155-5p, hsa-miR-130b-3p, hsa-miR-361-5p, hsa-miR-378a-5p, hsa-miR-484, hsa-miR-15b-5p, hsa-let-7e-5p, hsa-miR-644a, hsa-miR-598-3p, hsa-miR-10b-5p,
hsa-miR-1914-5p, hsa-miR-130b-5p, hsa-miR-214-3p, hsa-miR-222-3p, hsa-miR-106b-3p, hsa-miR-204-5p, hsa-miR-210-3p, hsa-miR-324-5p, hsa-miR-320b, hsa-miR-1301-3p, hsa-miR-25-3p, hsa-miR-30c-1-3p, hsa-miR-1229-3p, hsa-miR-1227-3p, hsa-miR-92a-3p, hsa-let-7c-5p, hsa-miR-15a-5p, hsa-miR-320a-3p, hsa-miR-30c-2-3p, hsa-miR-501-5p, hsa-miR-100-5p, hsa-miR-30a-3p, hsa-miR-215-5p, hsa-miR-1226-3p, hsa-miR-3619-5p,
hsa-miR-33a-5p, hsa-miR-23a-3p, hsa-miR-98-5p, hsa-miR-23b-3p
